malignant hyperthermia
Homo sapiens, Rat Genome Database disease ontology annotations

A muscle tissue disease that is characterized by a drastic and uncontrolled increase in skeletal muscle oxidative metabolism, which overwhelms the body's capacity to supply oxygen, remove carbon dioxide, and regulate body temperature and that has material basis in heterozygous mutation in the ryanodine receptor gene (RYR1) on chromosome 19q13. Manifestations of malignant hyperthermia (MH) are precipitated by certain volatile anesthetics (i.e., halothane, isoflurane, sevoflurane, desflurane, enflurane), either alone or in conjunction with a depolarizing muscle relaxant (specifically, succinylcholine).

Identifier: DOID:8545
Synonyms: anesthesia hyperthermia; anesthesia related hyperthermia; anesthesia related hyperthermias; malignant hyperpyrexia; malignant hyperpyrexia due to anesthesia; malignant hyperpyrexias
Parent terms: is a autosomal dominant disease; is a muscle tissue disease; is a Postoperative Complications; is a Hyperthermia; is a Intraoperative Complications
Child terms with annotated genes: congenital myopathy 13 (1); contractures, pterygia, and spondylocarpotarsal fusion syndrome (4); King Denborough syndrome (2); Malignant Fever (1)
Evidence codes: EXP inferred from experiment; IAGP association of genotype and phenotype; ISO sequence orthology; ISS sequence or structural similarity

Genes annotated directly (14):
- LOC130064357: IAGP from ClinVar PMID:25741868
- TRPV1 (transient receptor potential cation channel subfamily V member 1): IAGP from ClinVar PMID:25741868
- CACNG1 (calcium voltage-gated channel auxiliary subunit gamma 1): IAGP from ClinVar PMID:35849058; IAGP PMID:8395940
- TRPC1 (transient receptor potential cation channel subfamily C member 1): IAGP from ClinVar PMID:35849058
- RYR1 (ryanodine receptor 1): EXP from CTD; EXP from CTD PMID:11695996; IAGP from ClinVar; 105 more | susceptibility, IAGP from OMIM | treatment, ISO PMID:34257294; ISO PMID:34980804
- CASQ1 (calsequestrin 1): ISO PMID:19237502
- CACNA1S (calcium voltage-gated channel subunit alpha1 S): EXP from CTD; IAGP from ClinVar; IAGP from ClinVar PMID:10074484; 21 more | susceptibility, IAGP from OMIM
- PYGM (glycogen phosphorylase, muscle associated): IAGP from ClinVar PMID:35849058
- SLC22A12 (solute carrier family 22 member 12): IAGP from ClinVar PMID:22194875
- HSP90AA1 (heat shock protein 90 alpha family class A member 1): IAGP from ClinVar PMID:35849058
- LOC129391106: IAGP from ClinVar PMID:25741868
- SLC8A3 (solute carrier family 8 member A3): IAGP from ClinVar PMID:35849058
- ASPH (aspartate beta-hydroxylase): IAGP from ClinVar
- LOC126862902: IAGP from ClinVar PMID:16732084; IAGP from ClinVar PMID:19191333; IAGP from ClinVar PMID:20583297; 2 more

Further genes annotated to more specific terms (5):
CHRNA1, CHRND, CHRNG, MYH3, STAC3
